# L-leucine binding

Organism: Rattus norvegicus
Source: Gene Ontology annotations
Aspect: molecular function
Evidence codes: IBA biological aspect of ancestor; IEA electronic annotation; ISO sequence orthology

Binding to L-leucine, 2-amino-4-methylpentanoic acid.

Genes annotated directly (5):
- Ubr1 (ubiquitin protein ligase E3 component n-recognin 1): enables, ISO
- Sesn2 (sestrin 2): enables, IBA; IEA; ISO
- Sesn1 (sestrin 1): enables, IEA; ISO
- Ubr2 (ubiquitin protein ligase E3 component n-recognin 2): enables, IEA; ISO
- Glud1 (glutamate dehydrogenase 1): enables, ISO

Identifier: GO:0070728
Parent terms: is a amino acid binding; is a carboxylic acid binding; is a cation binding
